Organism: Sus scrofa
Source: Gene Ontology annotations
Aspect: molecular function
Evidence codes: IBA biological aspect of ancestor; IEA electronic annotation; ISS sequence or structural similarity

Genes annotated directly (4):
- APOB (apolipoprotein B): enables, IBA; IEA
- LRPAP1 (LDL receptor related protein associated protein 1): enables, IEA; IBA
- APOE (apolipoprotein E): enables, IEA; ISS
- MESD (mesoderm development LRP chaperone): enables, IBA; IEA

Genes annotated directly: enables, IEA (13):
ANKRA2 AP2A1 APBB3 APOA5 CLU DKK1 DNAJA1 LANCL1 LDLRAP1 PCSK9 SACS SNX17 SYT1

GO term: low-density lipoprotein particle receptor binding
Binding to a low-density lipoprotein receptor.
Identifier: GO:0050750
Synonyms: LDL receptor binding; low-density lipoprotein receptor binding
Parent terms: is a lipoprotein particle receptor binding
